Organism: Mus musculus
Source: miEAA, NPInter mature

microRNAs (14):
- mmu-miR-1191a
- mmu-miR-145a-3p
- mmu-miR-1929-5p
- mmu-miR-25-3p
- mmu-miR-291a-3p
- mmu-miR-291b-3p
- mmu-miR-294-3p
- mmu-miR-32-5p
- mmu-miR-363-3p
- mmu-miR-367-3p
- mmu-miR-409-3p
- mmu-miR-470-3p
- mmu-miR-92a-3p
- mmu-miR-92b-3p

microRNA set: Phlpp2
